Organism: Mus musculus
Source: miEAA, miRWalk GO mature

microRNAs (1):
mmu-miR-26a-5p

microRNA set: GO0004791 thioredoxin disulfide reductase activity
